Gene set: neoplasm of the anterior pituitary
Species: Homo sapiens
Database: Harmonizome dataset HPO Gene-Disease Associations
Description: A tumor (abnormal growth of tissue) of the adenohypophysis, which is also known as the anterior lobe of the pituitary gland. (Human Phenotype Ontology, HP_0011750)
Link: http://compbio.charite.de/hpoweb/showterm?id=HP:0011750
Set type: phenotype
Association: gene-phenotype associations by mapping disease genes to disease phenotypes
Measurement: association by data aggregation

Genes (7):
- PRKCA (protein kinase C alpha)
- AIP (AHR interacting HSP90 co-chaperone)
- PRKAR1A (protein kinase cAMP-dependent type I regulatory subunit alpha)
- SSTR5 (somatostatin receptor 5)
- GNAS (GNAS complex locus)
- CDKN1B (cyclin dependent kinase inhibitor 1B)
- MEN1 (menin 1)
